GABPA (GA binding protein transcription factor subunit alpha)
Homo sapiens, ChEA3 tissue library, circulatory

Content: genes co-expressed with the factor in samples of this tissue

Co-expressed genes (300):
DPP8 MAN1A2 CHM CPSF2 CREB1 PPP4R3B CUL5 PRKD3 SMAD5 KIF5B UEVLD BBX TMOD3 ADAM10 APPBP2 PIK3C2A APPL1 SPAST MATR3 ATF2 BNIP2 GTF2A1 ICE2 ANKRD26 PRKAR1A
EXOC5 DPY19L4 MIB1 MBNL2 LRP6 MANEA YTHDC2 METTL15 CLPX TASOR ZNF148 SIKE1 ARL5A POLR2M SP3 SYNJ2BP ZNF24 CLCN3 UBXN7 ERCC4 CAMSAP2 EEA1 ZNF322 RBM27 SMARCAD1
RBM26 SLF2 ZNF678 TRIM33 PCMTD1 DNAJB14 TPR ZC3H11A FNDC3A ZZZ3 TRIP11 PDS5B BTBD1 POLK CTDSPL2 PPP1R12A CGGBP1 CASD1 XIAP ELK4 GMCL1 TMX3 AGGF1 TOP2B DDX6
ZNF770 CD2AP ZEB1 DCAF17 STAU2 DNAJC10 FBXL3 TIA1 SMC6 ATRX SCYL2 WDR89 NEMF TM9SF3 REEP3 CBR4 THUMPD1 ZNF354C ZMYND11 TMEM106B DCUN1D4 LIN7C LTN1 TCAIM ZYG11B
SOS2 CNTLN PPP4R2 FAR1 KIAA1143 PDIK1L ARPP19 RAP2A PCM1 OXR1 OTUD6B MFN1 NUCKS1 STAG1 CEP57 ZNF260 DCUN1D1 USP33 FCHO2 TTC3 UFL1 ABRAXAS1 MBTD1 NFIB PJA2
SLC35A5 IREB2 VPS54 REST SRGAP2C CHIC1 ZHX1 ZKSCAN8 ROCK2 SBNO1 NIN KIF2A RBM41 GIGYF2 ZBTB11 PHF14 GNB4 ACAP2 TRAPPC8 BTBD7 ZNF510 SP1 SKIC3 TBCEL FBXO30
HCFC2 METTL14 PIBF1 ARL15 PKN2 MOB1A SPCS3 PHF20L1 RHOT1 RPS6KA3 FAM199X ANKRD13C CEP120 IDE SECISBP2L EIF3E NUDT21 BKGD ERBIN BPNT2 CACUL1 ZNF644 ZNF254 LCORL TMEM184C
RPS6KB1 PBRM1 ZDHHC21 RRM2B ATP11C TBC1D5 IL6ST TTC21B GNAQ SOCS4 APC TPP2 RC3H2 ZNF507 CCNT1 TMEM168 ANKRD17 CASP8AP2 RFX7 SEPSECS ZBTB41 PDS5A UBE3A PANK3 BCLAF1
ATE1 ARFGEF1 MPDZ CEP290 IRAK4 SLC44A1 PHF6 KRR1 RUFY2 SLC10A7 RAB3GAP2 MIA3 SPIN1 EFR3A ZKSCAN1 SMAD4 AKAP11 EPM2AIP1 TCF12 DIPK2A RSF1 ZMYM4 ZNF638 DENND6A PLCB1
LIG4 TNKS2 FBXW2 USO1 CFAP97 PIAS1 INTS8 SF3B1 ATL2 CSNK1A1 ITSN2 PUM2 IBTK ANGEL2 DDHD2 PPIP5K2 DCP2 INTS2 IRAK1BP1 LRRC58 SOS1 KLHL9 DIS3 ZDHHC17 ZMYM2
DBT WDR11 SOCS6 HLTF MTREX C5orf24 ZFX FMR1 ZBTB6 RAB11FIP2 XRN1 CCSER2 THOC2 TAOK1 PHIP WASHC4 FXR1 PHACTR2 LYSMD3 RABEP1 CCP110 NEK1 SLC35A3 HACE1 ERCC6L2
LCA5 DICER1 CILK1 DDX17 TNPO1 VPS41 DCAF16 IFT80 RAB30 SNAPC3 AP5M1 PIKFYVE LATS1 CMTR2 FYTTD1 PPP1CB RASSF9 SENP6 FER STX17 RUFY3 RIF1 CDC42BPA CSDE1 G2E3
